Organism: Homo sapiens
Source: Harmonizome dataset GO Biological Process Annotations 2015
Set type: biological process

Genes (41):
- ACVRL1 (activin A receptor like type 1)
- APOD (apolipoprotein D)
- ARHGAP6 (Rho GTPase activating protein 6)
- BCAS3 (BCAS3 microtubule associated cell migration factor)
- COL16A1 (collagen type XVI alpha 1 chain)
- DAPK3 (death associated protein kinase 3)
- DLC1 (DLC1 Rho GTPase activating protein)
- DMTN (dematin actin binding protein)
- EFNA5 (ephrin A5)
- EPB41L5 (erythrocyte membrane protein band 4.1 like 5)
- EPHA3 (EPH receptor A3)
- GPM6B (glycoprotein M6B)
- GREM1 (gremlin 1, DAN family BMP antagonist)
- HRG (histidine rich glycoprotein)
- ITGB1BP1 (integrin subunit beta 1 binding protein 1)
- KDR (kinase insert domain receptor)
- LIMS1 (LIM zinc finger domain containing 1)
- MACF1 (microtubule actin crosslinking factor 1)
- MMP14 (matrix metallopeptidase 14)
- MYOC (myocilin)
- PPM1F (protein phosphatase, Mg2+/Mn2+ dependent 1F)
- PTEN (phosphatase and tensin homolog)
- PTK2 (protein tyrosine kinase 2)
- PTPRJ (protein tyrosine phosphatase receptor type J)
- RAC1 (Rac family small GTPase 1)
- RCC2 (regulator of chromosome condensation 2)
- RHOD (ras homolog family member D)
- ROCK1 (Rho associated coiled-coil containing protein kinase 1)
- ROCK2 (Rho associated coiled-coil containing protein kinase 2)
- S100A10 (S100 calcium binding protein A10)
- SDC4 (syndecan 4)
- SFRP1 (secreted frizzled related protein 1)
- SLC9A1 (solute carrier family 9 member A1)
- SMAD3 (SMAD family member 3)
- SRC (SRC proto-oncogene, non-receptor tyrosine kinase)
- TEK (TEK receptor tyrosine kinase)
- THBS1 (thrombospondin 1)
- TSC1 (TSC complex subunit 1)
- VEGFA (vascular endothelial growth factor A)
- WDPCP (WD repeat containing planar cell polarity effector)
- WNT4 (Wnt family member 4)

Gene set: regulation of cell-substrate junction assembly
Any process that modulates the rate, frequency, or extent of cell-substrate junction assembly. Cell-substrate junction assembly is the aggregation, arrangement and bonding together of a set of components to form a junction between a cell and its substrate. (Gene Ontology, GO_0090109)
Link: http://amigo.geneontology.org/amigo/term/GO:0090109
